Organism: Homo sapiens
Source: miEAA, MNDR precursor

microRNAs (407):
hsa-mir-145, hsa-mir-1245a, hsa-mir-522, hsa-mir-30d, hsa-mir-577, hsa-mir-373, hsa-mir-493, hsa-mir-298, hsa-mir-508, hsa-mir-519d, hsa-mir-539, hsa-mir-548c, hsa-mir-137, hsa-mir-338, hsa-mir-593, hsa-mir-378h, hsa-mir-2861, hsa-mir-1228, hsa-mir-711, hsa-mir-1180, hsa-mir-615, hsa-mir-504, hsa-mir-632, hsa-mir-141, hsa-mir-183,
hsa-mir-582, hsa-mir-564, hsa-mir-148a, hsa-mir-1247, hsa-mir-345, hsa-mir-492, hsa-mir-409, hsa-mir-1301, hsa-mir-661, hsa-mir-602, hsa-mir-2355, hsa-mir-30e, hsa-mir-384, hsa-mir-361, hsa-mir-584, hsa-mir-526b, hsa-mir-144, hsa-mir-187, hsa-mir-614, hsa-mir-21, hsa-mir-1297, hsa-mir-542, hsa-mir-662, hsa-mir-570, hsa-mir-575,
hsa-mir-1299, hsa-mir-378c, hsa-mir-185, hsa-mir-302d, hsa-mir-498, hsa-mir-1915, hsa-mir-204, hsa-mir-28, hsa-mir-1271, hsa-mir-648, hsa-mir-371a, hsa-mir-27a, hsa-mir-517a, hsa-mir-188, hsa-mir-449c, hsa-mir-718, hsa-mir-23a, hsa-mir-523, hsa-mir-501, hsa-mir-608, hsa-mir-1224, hsa-mir-1286, hsa-mir-1202, hsa-mir-215, hsa-mir-600,
hsa-mir-15a, hsa-mir-1303, hsa-mir-342, hsa-mir-330, hsa-mir-18a, hsa-mir-34c, hsa-mir-668, hsa-mir-136, hsa-mir-223, hsa-mir-99a, hsa-mir-186, hsa-mir-592, hsa-mir-143, hsa-mir-381, hsa-mir-297, hsa-mir-451a, hsa-mir-601, hsa-mir-1323, hsa-mir-524, hsa-mir-193a, hsa-mir-646, hsa-mir-20a, hsa-mir-1293, hsa-mir-210, hsa-mir-217,
hsa-mir-375, hsa-mir-633, hsa-mir-323a, hsa-mir-1260a, hsa-let-7d, hsa-mir-1183, hsa-mir-557, hsa-mir-181d, hsa-mir-766, hsa-mir-527, hsa-mir-200a, hsa-mir-520a, hsa-mir-205, hsa-mir-519b, hsa-mir-99b, hsa-mir-520d, hsa-mir-2110, hsa-mir-518f, hsa-mir-200c, hsa-mir-135b, hsa-mir-490, hsa-mir-621, hsa-mir-216b, hsa-mir-520g, hsa-mir-23b,
hsa-mir-191, hsa-mir-520c, hsa-mir-448, hsa-mir-663b, hsa-mir-148b, hsa-mir-139, hsa-mir-567, hsa-mir-222, hsa-mir-1179, hsa-mir-574, hsa-mir-532, hsa-mir-505, hsa-mir-18b, hsa-mir-520e, hsa-mir-513b, hsa-mir-126, hsa-mir-598, hsa-mir-1234, hsa-mir-1266, hsa-mir-635, hsa-mir-652, hsa-mir-758, hsa-mir-605, hsa-mir-640, hsa-mir-302c,
hsa-mir-583, hsa-mir-657, hsa-mir-32, hsa-mir-421, hsa-mir-455, hsa-mir-1245b, hsa-mir-151a, hsa-mir-331, hsa-mir-642b, hsa-mir-378g, hsa-mir-34b, hsa-mir-520b, hsa-mir-450b, hsa-mir-518b, hsa-mir-1469, hsa-mir-127, hsa-mir-1273c, hsa-mir-425, hsa-mir-208a, hsa-mir-551a, hsa-mir-519c, hsa-mir-224, hsa-mir-510, hsa-mir-383, hsa-mir-1207,
hsa-mir-595, hsa-mir-624, hsa-mir-367, hsa-mir-630, hsa-mir-3148, hsa-mir-938, hsa-mir-98, hsa-mir-107, hsa-mir-489, hsa-mir-622, hsa-mir-335, hsa-mir-519e, hsa-mir-106b, hsa-mir-424, hsa-mir-499b, hsa-mir-4257, hsa-mir-487b, hsa-mir-346, hsa-mir-571, hsa-mir-1249, hsa-mir-34a, hsa-mir-151b, hsa-mir-27b, hsa-mir-599, hsa-mir-552,
hsa-mir-378e, hsa-mir-511, hsa-mir-300, hsa-mir-106a, hsa-mir-590, hsa-mir-30a, hsa-mir-301a, hsa-mir-671, hsa-mir-517c, hsa-mir-374a, hsa-mir-506, hsa-mir-1229, hsa-mir-596, hsa-mir-93, hsa-mir-22, hsa-mir-374b, hsa-mir-873, hsa-mir-192, hsa-mir-376c, hsa-mir-499a, hsa-mir-95, hsa-mir-518e, hsa-mir-1296, hsa-mir-3151, hsa-mir-572,
hsa-mir-216a, hsa-mir-202, hsa-mir-372, hsa-mir-483, hsa-mir-190a, hsa-mir-1290, hsa-mir-591, hsa-mir-369, hsa-mir-500b, hsa-mir-3186, hsa-mir-3163, hsa-mir-377, hsa-mir-379, hsa-mir-654, hsa-mir-663a, hsa-mir-1258, hsa-let-7i, hsa-mir-627, hsa-mir-548b, hsa-mir-323b, hsa-mir-569, hsa-mir-488, hsa-mir-432, hsa-mir-487a, hsa-mir-1231,
hsa-mir-31, hsa-mir-190b, hsa-mir-147b, hsa-mir-198, hsa-mir-365b, hsa-mir-429, hsa-mir-296, hsa-mir-4306, hsa-mir-181c, hsa-mir-197, hsa-mir-324, hsa-mir-122, hsa-mir-10a, hsa-mir-325, hsa-mir-20b, hsa-mir-149, hsa-mir-140, hsa-mir-452, hsa-mir-147a, hsa-mir-1227, hsa-mir-495, hsa-mir-10b, hsa-mir-619, hsa-mir-544a, hsa-mir-339,
hsa-mir-410, hsa-mir-150, hsa-mir-1246, hsa-mir-100, hsa-mir-1471, hsa-mir-629, hsa-mir-423, hsa-mir-935, hsa-mir-340, hsa-mir-125a, hsa-mir-767, hsa-mir-33a, hsa-mir-650, hsa-mir-944, hsa-mir-195, hsa-mir-647, hsa-mir-184, hsa-mir-642a, hsa-mir-933, hsa-mir-214, hsa-mir-302f, hsa-mir-885, hsa-mir-765, hsa-mir-1287, hsa-mir-1322,
hsa-mir-744, hsa-mir-502, hsa-mir-193b, hsa-mir-211, hsa-mir-491, hsa-mir-96, hsa-mir-708, hsa-mir-625, hsa-mir-612, hsa-mir-507, hsa-mir-29c, hsa-mir-497, hsa-mir-874, hsa-mir-33b, hsa-mir-1827, hsa-mir-617, hsa-mir-212, hsa-mir-155, hsa-mir-454, hsa-mir-525, hsa-mir-378i, hsa-mir-302b, hsa-mir-422a, hsa-mir-382, hsa-mir-545,
hsa-mir-610, hsa-mir-544b, hsa-mir-19a, hsa-mir-503, hsa-mir-92b, hsa-mir-922, hsa-mir-1305, hsa-mir-134, hsa-mir-376b, hsa-mir-146a, hsa-mir-132, hsa-mir-3940, hsa-mir-660, hsa-mir-484, hsa-mir-611, hsa-mir-337, hsa-mir-518c, hsa-mir-1275, hsa-mir-326, hsa-mir-431, hsa-mir-616, hsa-mir-15b, hsa-mir-182, hsa-mir-494, hsa-mir-196b,
hsa-mir-200b, hsa-mir-152, hsa-mir-449a, hsa-mir-363, hsa-mir-378f, hsa-mir-130a, hsa-mir-25, hsa-mir-760, hsa-mir-199b, hsa-mir-302a, hsa-mir-17, hsa-mir-130b, hsa-mir-637, hsa-mir-1256, hsa-mir-561, hsa-mir-485, hsa-mir-659, hsa-mir-520h, hsa-mir-146b, hsa-mir-1909, hsa-mir-628, hsa-mir-589, hsa-mir-221, hsa-mir-1236, hsa-mir-26b,
hsa-mir-302e, hsa-mir-378a, hsa-mir-142, hsa-mir-655, hsa-mir-433, hsa-mir-641, hsa-mir-520f, hsa-mir-638, hsa-mir-362, hsa-let-7g, hsa-mir-378b, hsa-mir-301b, hsa-mir-603, hsa-mir-3196, hsa-mir-451b, hsa-mir-675, hsa-mir-370, hsa-mir-30b, hsa-mir-411, hsa-mir-365a, hsa-mir-154, hsa-mir-208b, hsa-mir-769, hsa-mir-942, hsa-mir-658,
hsa-mir-29a, hsa-mir-513c, hsa-mir-320e, hsa-mir-636, hsa-mir-206, hsa-mir-299, hsa-mir-1181

microRNA set: Cystitis interstitial
